Organism: Homo sapiens
Source: Harmonizome dataset HMDB Metabolites of Enzymes
Set type: metabolite
Association: protein-metabolite associations by manual literature curation
Measurement: association by literature curation

Genes (80):
ACAP1, ASAP1, ATP10A, ATP10B, ATP10D, ATP11A, ATP11B, ATP11C, ATP8A1, ATP8A2, ATP8B1, ATP8B2, ATP8B3, ATP8B4, ATP9A, CAVIN2, INPP5D, INPPL1, PIGA, PIGB, PIGC, PIGF, PIGG, PIGH, PIGL,
PIGM, PIGN, PIGO, PIGQ, PIGS, PIGT, PIGU, PIGV, PIGW, PIGX, PIGY, PIGZ, PIK3C3, PIK3CA, PIK3CB, PIK3CD, PIK3CG, PIP4P1, PIP4P2, PISD, PITPNA, PITPNB, PITPNC1, PITPNM1, PITPNM2,
PITPNM3, PLA1A, PLCB1, PLCB2, PLCB3, PLCB4, PLCD1, PLCD3, PLCD4, PLCE1, PLCG1, PLCG2, PLCH1, PLCH2, PLCXD1, PLCXD2, PLCXD3, PLCZ1, PLEKHA8, PLSCR1, PLSCR2, PLSCR3, PLSCR4, PLSCR5, PLTP,
PREX1, PTDSS1, PTDSS2, PTEN, TPTE2

Gene list: PIP(18:3(6Z,9Z,12Z)/18:1(11Z))
Link: http://www.hmdb.ca/metabolites/HMDB09994
